MPPED1
Homo sapiens, miEAA, miRTarBase mature

microRNAs (15):
hsa-miR-6131 hsa-miR-6852-5p hsa-miR-7162-5p hsa-miR-378g hsa-miR-6783-3p hsa-miR-6742-3p hsa-miR-1238-3p hsa-miR-4638-5p hsa-miR-516b-3p hsa-miR-27a-5p hsa-miR-516a-3p hsa-miR-7152-3p hsa-miR-939-3p hsa-miR-6781-5p hsa-miR-1343-3p
